Organism: Homo sapiens
Source: Harmonizome dataset CCLE Cell Line Gene Expression Profiles
Set type: cell line
Association: gene-cell line associations by differential expression of gene across cell lines
Measurement: gene expression by microarray

High expression (724):
ALOX15B, MUCL1, SCGB2B2, GUCY2D, CABP2, ACOT6, TBATA, ZP2, BCS1L, DLD, UFSP1, MCAT, AP4M1, AAMP, FARSB, LOC150051, CBR3-AS1, TTC36, DNAJC30, MEPCE, NELFCD, MVK, MARS2, BCDIN3D, DDT,
CASZ1, EBAG9, AURKAIP1, POP7, RPP40, CYB5R5, MRPS33, MAF1, SECTM1, UBXN8, TBL2, LDHC, LOC148413, SSU72, FAM185A, ATPSCKMT, PUSL1, ABHD11, CHRM1, NDUFAF6, MTRES1, SYCP2, FTCDNL1, PEX10, SACK1F,
MB, CBX2, NDUFV1, C1orf159, ALKBH4, ATP5MF, MBLAC1, UQCR10, FNDC10, RTF2, RFC2, DNPH1, GSTZ1, PTRH1, NSUN5P1, BMP7, MIMS2, COQ3, MRPL20, CSTF1, POLR3H, AIFM1, LSM4, LRTOMT, FBXW9,
NMNAT1, BORCS8, CYP4B1, LACRT, PRLR, RAB3D, PPP1R3D, HOXB-AS3, AKR7A3, MFN2, DNLZ, MRPL41, COQ4, ATAD3A, DNPEP, RAE1, GPR32, UQCC3, E4F1, TMEM186, MTARC2, PAXX, CRTAC1, GCC1, PPFIA3,
NSUN5, INTS11, SPRYD4, EFHD1, B3GALT6, SPTBN2, COPS6, CDR1, SPZ1, RAB22A, FIS1, TRIP13, TIMM10, TMCO4, NDUFA6, MMAB, LINC00485, PMS2P1, GNB2, PYCR1, MPV17L2, GATD3, PEX26, MOCS3, SLC25A1,
MDH2, LRRC75B, SCO2, CLN3, SLC27A5, CRCP, YIPF1, SLC25A10, SPDEF, AZGP1, ARFIP2, EXOC3L4, DCD, WHR1, POLR2K, FBXO24, TIMM13, NUP205, FBXL8, DRG1, LGALS8-AS1, DDX28, HOTAIR, PRELID3B, PGAM5,
SRM, MRPL36, TMEM70, DHRS11, PUS7, MAIP1, YBX2, FGFR4, LCT, ECI2, SCGB2A2, SCGB1D2, LOC100507468, UBIAD1, SRARP, MRPL18, CISD3, ZNHIT3, ARMC10, VAPB, MRPS34, GTF2H5, PES1, UQCC4, CPTP,
CYP4Z1, NOC2L, ZSCAN1, AKR7A2, PDCD2, SLC2A11, FAM217B, TEX264, LOC727944, EMC2, JARID2-AS1, STX16, CORO1B, POR, SMPD2, CTNNBIP1, BPIFA4P, RNF39, ELF5, FKBPL, RIOX1, TELO2, IFT140, FAM120B, GNMT,
BPHL, CENPS, HILPDA, ANAPC15, JMJD4, SLC16A3, CYP4X1, SGSM3, CCDC124, LOC388882, HDHD5-AS1, ITGAD, PRXL2B, COX6C, OAZ3, IDH3G, AKAP9, ACOT4, PNPLA7, MMEL1, AURKA, PEX7, XRCC3, FASTKD2, MUC6,
TRPT1, DDX51, RASD2, ALDH3B2, DHTKD1, XPNPEP3, MRPS25, EDARADD, PTGR2, ZDHHC8BP, THOP1, ATP5F1D, GUCD1, NAGA, CERS4, ARF5, TMEM86A, PEX1, PPIL2, C17orf58, NDUFB7, UBE2J2, SPACA9, ORC5, L3MBTL2,
PSMG4, GNAS, CYP4Z2P, LOC100505666, SNCB, APRT, FRAT2, SMDT1, TRMT61A, LRG1, MRPL12, HDHD5, SLC25A13, ADAM15, BUD23, GNB4, COMTD1, MRS2, ACO2, SF3B5, CYP20A1, TK1, SLC25A4, MRPL40, MMUT,
CBY1, PRR22, SDSL, FARS2, IMP3, MAP3K19, COX8A, MPHOSPH6, CREB3L4, LINC01590, TTLL12, C11orf58, CALR3, ANKRD30A, DUS1L, DCXR, PEBP4, PGRMC1, POLR2E, TRIM3, PGR, QTRT1, SLC37A4, ZNF138, GCAT,
ATXN7L1, GCNT2, ELFN2, HOXC11, SYBU, NIPAL2, RANGAP1, PEBP1, LOC100507547, RINT1, RNF144B, RIPPLY1, GTF3C1, NMRAL1, RGSL1, LPAR3, HEBP2, REEP6, ASCC2, ABCB6, RNF139, UQCRB, TSC22D3, ZBTB9, RBM48,
MRPL14, ABCC11, ZNHIT2, ZBTB42, MLST8, HYKK, HCAR1, LARS1, KRT2, MAGOHB, LRRC31, GON7, NOPCHAP1, DPM2, MCF2L-AS1, NANS, PTGES2, C2orf72, AKT1, KAZALD1, TMEM134, TAF11, MRPS18B, CDPF1, FBP1,
ARHGEF38, TTLL11, TFAP2C, AP1B1, ALG12, C16orf89, FBXO9, HDAC9, MAGIX, KIF9, NDUFB9, NDUFAF4, ALDH4A1, GPR22, ELAPOR1, DHRS12, SMUG1, JPT2, ACADSB, CABS1, SLC25A33, TGFB3, EIF3K, MRPL37, SQLE,
SRD5A1, CYB561, TENT5B, DEGS2, RAD1, ZNF800, C1orf115, CTSF, NDUFS8, CDC6, MRM1, CINP, SDR16C5, RAD9A, LOC100506331, AGTRAP, NIF3L1, NANOS1, UCHL3, NADK, NR2C2AP, GSX1, ZNHIT1, REX1BD, FOXRED1,
CSAD, LOC100507599, LYRM2, CLMN, MYO19, NAAA, NQO2, RPS6KB2, MCM7, GINS4, DNASE1L2, VPS52, DUS4L, TEDC1, OXSM, THAP7, ATP6V0A4, IMPDH1, MCEE, ECE2, ZKSCAN1, ZIC4, LOC100506730, TTTY5, NDUFS6,
SYT12, TRMU, DLAT, CCNO, SLC25A32, MTERF3, AMDHD2, SETD6, NPR3, VAV3, CHCHD4, PLEKHF2, HSD17B8, DFFA, KNOP1, EXD2, CATSPERZ, EIF2B1, SNRNP25, ADCK1, TYW1, NFIX, ZBTB24, HOXC4, TMEM106A,
MTFR1, NDUFB10, MPIG6B, APOOL, WASHC5, PEX3, MROH9, GPX4, METTL26, POP5, BEND3, TMEM141, SNU13, ACSL1, DOP1B, PRODH, NFKBIL1, MED24, DESI1, CFAP92, SYNGR1, SAC3D1, GPC5, SEPHS2, NOL7,
SCOC, PCMT1, BLOC1S3, MPC1, TPD52, DBI, GM2A, DHODH, VPS50, CNTD1, LCA5L, VWA1, CFAP119, MARVELD3, SAR1B, ZSCAN21, KRT86, AFG1L, PAPOLB, RPF2, METTL13, MAPK8IP2, CPT2, CNOT9, EPOP,
DCAF13, SLC35A4, MRPL34, MRPL13, PYCR3, SLC22A23, THRSP, NCDN, PEX11A, IFT22, DIO1, MVD, RTN4IP1, POU5F2, MASP2, L2HGDH, CDYL2, PMF1, CCDC125, SCGB2A1, RDH13, GPR50, UNC5A, MTERF2, LIG3,
CRYM, FH, NUPR1, PPP1CA, RER1, TMEM187, LIN7C, ACAD9, IMPA2, MOGAT1, SYPL1, CCDC149, MIF, GUCA2B, TOMM6, ATP5PB, BRCC3, LSM2, ORC2, NOL12, MTOR, EXOSC6, LRWD1, H1-1, HMGCS2,
DDX17, FZD9, MRPL57, PPP2R2C, ENDOG, ZNF396, PPP1R7, POP1, CRACR2B, SLC25A11, NDUFV3, HPYR1, UCMA, MACROD1, TRUB2, SSR1, LOC100506082, MRPL17, EARS2, DLG3, LYSET, CDC42EP5, SLC31A1, PPP1R35, AIF1L,
ZG16B, TIMM8A, HIBCH, TERB1, BRINP3, KRIT1, RGL2, FAM3B, COMMD9, TIMM17A, PMPCA, EPB41L4A, TCEA3, WNT6, EMD, TFB1M, CIAO3, NUDT16L1, TIMM10B, MRPL58, PTH, DNAJA3, SWSAP1, TMEM203, CYREN,
LZIC, PAPOLA, ICOSLG, UBR5, CALML5, PITX1, FAAH, TATDN2, COQ7, SLC9A3-OT1, POLR3K, CHPT1, CHCHD10, CST13P, KRT19P2, TUBBP5, VSIG2, CIAO1, MRTO4, NXPH1, TIMM8B, PSMD3, COA7, STARD10, MED11,
SYT7, PVT1, CMBL, LAMTOR4, PATZ1, FA2H, SLC25A5-AS1, MESP1, MRPS18A, SCD, STRA13, HINT3, C19orf73, LOC100652972, HOXC10, CBLN4, ERMARD, MRPS12, C11orf65, MMP21, PPP1R1A, PFKFB2, GNPNAT1, LOC400940, PUS3,
DAOA, FRAT1, RNF40, LOC100506469, GAL, TFAP2B, ADGRV1, DLEC1, AFG3L1P, PDHX, TRBV7-8, SLC6A11, CPSF4, LOC100289230, FLAD1, NELFE, TRMT2B, PHF5A, SAMM50, CYP2J2, STK16, ETFDH, MICOS10, RNF14, CSKMT,
MRPL21, XPO4, UQCRC2, TP53TG5, LOC100506497, ASNSD1, PANK1, NUCB2, NDUFA1, PTGDR, MTHFR, REEP5, POLR1C, TMEM168, PON3, COMT, PPT1, H1-4, NAPA, SLC43A2, GLYR1, VPS13D, SLC35D4, PLA2G6, ALG6,
EXOC3-AS1, MICOS13, SDF4, ACTR5, FAM111B, PMPCB, COX7B, PGP, HOXC9, STAG3L4, RRP7A, TOP6BL, DOHH, ENKUR, ALDH2, GGPS1, C15orf32, TIRAP, ATP5MJ, CTDSP1, OTUD4, SERPINB11, ATP6V1C1, MRPL49

Low expression (203):
RTN4, PHF19, DCTD, TRMT1L, PABPC1L, LPCAT4, HLA-J, CGRRF1, NPM3, CHMP4A, COMMD8, LONRF1, RP2, ZDHHC4, PLEKHA3, KHNYN, ZNF275, MTMR2, HLA-C, PAK1, ASB3, TSPAN31, GSTO1, FNDC3A, HLA-A,
SH3KBP1, SAMD8, CERS5, PLK3, FBXL5, BMX, NNT, C1GALT1, TAFA1, EXOG, SUGT1, RAB2B, LINC00597, DPYSL2, HSD3B2, SUGT1P3, POGLUT2, MMS19, DGUOK, PIGB, IRF9, PPP2R2A, ARIH1, ASXL1, SDHAF3,
HSD17B11, WSB1, BRWD3, TUBA1A, ACAT2, ALDH1L1, ACO1, PAM, POLK, TMEM35B, CRYZ, CTSK, CEP41, CNEP1R1, FOXN2, LINC01587, PLSCR1, HLA-F, KANSL3, PLEKHG2, LPAL2, CCDC82, SLC25A38, PM20D2, HMGN4,
GNB5, COX8C, CLASP1, AGPS, PPP1R12C, FBXO11, GNPDA2, HMG20A, DYNLT3, GOLM2, PDP1, XPR1, CNP, SEC61G, PPP1R21, DAW1, FADS3, FAM222B, PMAIP1, RCBTB1, PTPN9, PANK2, USP34, C6orf47, BNIP2,
RANGRF, BIVM, KRTAP4-11, SLC26A2, BBS12, HLA-B, IGF2BP3, CKAP2, IFNGR2, CCDC32, AKAP11, MSANTD4, TSPAN3, IRF1, ASAP1, LOC730236, MARCHF8, OPTN, ZNF655, TYW2, VEZF1, ATP6AP1L, RASA1, RPS6KA3, STARD3NL,
DENND2C, SH2B3, ENTPD4, BNIP3L, C2CD2, ZNF182, APOE, ZNF135, SDCBP, ANP32E, MOSPD2, NRAS, IFIH1, ZNF512, ENO2, EXOSC1, PRAG1, TNKS, EMC4, TCF12, OSBPL9, ZNFX1, LOC100507283, SERTAD2, TMEM200A,
MORF4L1, ZNF337, DHRS7, IFI6, NXPE3, ARPC1B, MAP4K4, ALKBH3, LHX3, LRCH1, C17orf67, PFKP, LPCAT1, PRR11, ADAM17, PIP4P2, UBE2U, BDH2, LOC100507487, GAST, CHI3L2, CLDND1, CHIC2, AKAP13, BBS10,
PLS3, TRIP10, PI4K2A, ZDHHC8, NFU1, UBE2L6, TBX20, LOC442028, TRPC1, MTTP, TFCP2, TLK2, FZD2, DDB2, ARMC9, THYN1, HERPUD2, TAC4, HEXA, RNF111, KLHL5, ERLEC1, SIK3, LDAH, CMA1,
MRGBP, TTPAL, BTN2A2

Gene list: EVSAT
